# DBP (D-box binding PAR bZIP transcription factor)

Organism: Homo sapiens
Source: ChEA3, Enrichr query co-occurrence library
Content: the 300 genes that most often appear with the factor in gene lists submitted for enrichment analysis

Co-occurring genes (298):
NR1D1, EGR1, BHLHE40, TEF, FOS, DDIT4, TXNIP, PER3, NR1D2, DUSP12, CDKN1A, HOOK2, JUNB, PGAP3, KLF9, APOE, TSC22D3, NCOA3, EPHX1, ITM2C, SGK1, JUN, CSTB, NR4A1, CCN2,
ID3, PER2, DLEC1, FADS1, PTP4A3, DDR2, ID2, CTDSP2, CEBPB, DUSP6, MRTFA, PRNP, USP2, ZFP36L1, GDF15, ID1, TINAGL1, LRIG1, CCND1, SELENOP, HSPB1, EPAS1, DHRS3, EGR2, GADD45G,
NDRG1, PCDHB16, ERRFI1, GADD45B, NFIL3, IGFBP5, BTG2, PHLDA1, ATF3, CEBPA, C3, PIK3IP1, PDPK1, IER3, IGFBP4, VSIG2, NREP, PLTP, GADD45A, NUPR1, IFITM3, CITED2, PLPP3, TIMP3, DNPEP,
LGALS3, GLUL, KLF4, MRPS12, BCL6, CXXC1, PXDN, POLR2D, CIRBP, GPX3, ATP1B1, AURKB, FASN, H1-2, ALDH1A1, LGALS1, PFKFB3, VEGFA, CLU, CD74, NDRG2, BMAL1, ZFP36, PPP1R3C, RGS2,
YPEL3, SERPINE2, BHLHE41, FKBP5, PDK4, INSIG1, HMOX1, MGP, IRF1, COL1A1, RHOB, MLF2, FANCA, GSN, ABCA1, PLPPR3, THBS1, CKB, SOAT2, PIM3, LCN2, GAS6, FOSL2, GBP2, SELENBP1,
KLF2, LGALS3BP, BNIP3, SLC2A1, ALDOC, CD9, ANGPTL4, LPL, COLEC11, FTH1, CCNG2, CA2, FABP5P1, HECA, CEBPD, SOCS2, IGFBP2, GSTM1, IFIT3, IGFBP3, FMO4, MGLL, PXMP2, CIART, S100A10,
SREBF1, COQ8A, SOCS3, G0S2, MT2A, CCND2, TGM2, ICAM1, ADM, NFKBIA, FBXO32, SERPINB8, FOSB, ENPP2, SOX4, YPEL2, CXCL10, TOB1, CELSR1, IRS2, GAMT, CAMK2N1, CTSD, SPARC, NPPC,
IVNS1ABP, CHCHD10, AHNAK, HERPUD1, ZBTB16, MKNK2, LPIN1, EPHX2, VIM, MYC, PRXL2A, FOXO1, HMGCS2, HOOK1, KLF10, B2M, MFGE8, IDI1, HMGCS1, DGAT2, S100A4, CACNA1A, TSPAN4, CCN1, TRAF3,
FCGRT, ABCB1, KLF6, GATD3, SERPINE1, PDCD4, STAT1, MSMO1, PSMB9, RAP1GAP, INMT, JUND, LDHA, BTG1, TIMP2, SORL1, ALDH6A1, SLC40A1, HSPA8, CBX7, SDC4, PPP1R15A, DDIT3, MXI1, MTCH1,
PKN1, CFD, NGEF, S100A9, IRF7, MID1IP1, MAFB, LTBP4, TGFBI, IGFBP6, BCL3, SMIM29, RGS16, EFNA1, ARID4A, ARRDC3, CISH, DCN, LY6E, GPNMB, XBP1P1, RNASE4, ACTB, RGCC, ITPR1,
CRYAB, PIK3R1, LITAF, PLA2G7, HTRA1, COL3A1, SESN1, PDK2, COL6A1, TFRC, CD14, THRSP, LGALSL, PRKCSH, GRN, CSRP1, S100A6, S100A8, DPYSL2, KLHL24, PMEPA1, TCEA3, POLR1G, ACTA2, FSCN1,
TAGLN, H1-0, MACROD1, CST3, PPP1R1B, KLF15, NAPSA, EMP1, GABARAPL1, ANK1, TUBA4A, NR4A2, GPC1, PINK1, CHEK2, ALDH2, SLC38A1, SMAD7, UCP2, THBD, CXCL12, OGN, TSC22D1
